positive regulation of non-canonical NF-kappaB signal transduction
Canis lupus familiaris, Gene Ontology annotations

Any process that activates or increases the frequency, rate or extent of the non-canonical NF-kappaB cascade.

Identifier: GO:1901224
Synonyms: activation of non-canonical NF-KB signaling; activation of noncanonical NF-kappaB signaling; activation of noncanonical nuclear factor kappaB (NF-kappaB) pathway; positive regulation of NIK/NF-kappaB cascade; positive regulation of NIK/NF-kappaB signaling; positive regulation of non-canonical NF-KB signaling
Parent terms: is a regulation of non-canonical NF-kappaB signal transduction; is a positive regulation of intracellular signal transduction
Regulates: positively regulates non-canonical NF-kappaB signal transduction
Aspect: biological process
Evidence codes: IBA biological aspect of ancestor; IEA electronic annotation

Genes annotated directly (4):
- SHARPIN (SHANK associated RH domain interactor): involved in, IBA
- LRRC19 (leucine rich repeat containing 19): involved in, IBA; IEA
- SASH1 (SAM and SH3 domain containing 1): involved in, IBA; IEA
- TRIP6 (thyroid hormone receptor interactor 6): involved in, IBA; IEA

Genes annotated directly: involved in, IEA (24):
- AGO1 (argonaute RISC component 1)
- CCL19 (C-C motif chemokine ligand 19)
- HAVCR2 (hepatitis A virus cellular receptor 2)
- IFI35 (interferon induced protein 35)
- IL18R1 (interleukin 18 receptor 1)
- IL1B (interleukin 1 beta)
- NLRP12 (NLR family pyrin domain containing 12)
- NMI (N-myc and STAT interactor)
- NOD1 (nucleotide binding oligomerization domain containing 1)
- NOD2 (nucleotide binding oligomerization domain containing 2)
- NR3C2 (nuclear receptor subfamily 3 group C member 2)
- PDCD4 (programmed cell death 4)
- PYCARD (PYD and CARD domain containing)
- RPS3 (ribosomal protein S3)
- SPHK1 (sphingosine kinase 1)
- TCIM (transcriptional and immune response regulator)
- TNF (tumor necrosis factor)
- TNFRSF11A (TNF receptor superfamily member 11a)
- TNFSF14 (TNF superfamily member 14)
- TRIM21 (tripartite motif containing 21)
- TRIM44 (tripartite motif containing 44)
- TRIM55 (tripartite motif containing 55)
- TRIM56 (tripartite motif containing 56)
- VCP (valosin containing protein)
